Organism: Homo sapiens
Source: HGNC gene groups

Members (2):
- SLC11A2
- SLC11A1

Gene group: Solute carrier family 11 (SLC11)
References: PMID:23506870.
Identifier: HGNC group 2164
Parent terms: subgroup of Solute carrier families (SLC)
